microRNA set: KCNMB4
Species: Homo sapiens
Database: miEAA, miRTarBase mature

microRNAs (22):
hsa-miR-4791, hsa-miR-335-3p, hsa-miR-190a-3p, hsa-miR-4446-5p, hsa-miR-1185-5p, hsa-miR-6756-3p, hsa-miR-5011-5p, hsa-miR-6832-3p, hsa-miR-3201, hsa-miR-215-5p, hsa-miR-4307, hsa-miR-3074-3p, hsa-miR-6826-3p, hsa-miR-505-3p, hsa-miR-190b-5p, hsa-miR-1305, hsa-miR-3127-3p, hsa-miR-3679-5p, hsa-miR-190a-5p, hsa-miR-421, hsa-miR-192-5p, hsa-miR-7159-5p
